heart morphogenesis
Homo sapiens, miEAA, miRPathDB GO Biological process mature

microRNAs (43):
hsa-let-7c-3p hsa-miR-1-3p hsa-miR-101-3p hsa-miR-1207-5p hsa-miR-1246 hsa-miR-125b-1-3p hsa-miR-128-3p hsa-miR-135b-5p hsa-miR-138-5p hsa-miR-140-5p hsa-miR-145-5p hsa-miR-146a-5p hsa-miR-15a-5p hsa-miR-181a-5p hsa-miR-195-5p hsa-miR-199a-5p hsa-miR-200a-3p hsa-miR-200a-5p hsa-miR-200b-3p hsa-miR-200c-3p hsa-miR-203a-3p hsa-miR-204-5p hsa-miR-206 hsa-miR-21-5p hsa-miR-214-3p
hsa-miR-219a-5p hsa-miR-29b-1-5p hsa-miR-29b-3p hsa-miR-339-3p hsa-miR-342-5p hsa-miR-3618 hsa-miR-424-5p hsa-miR-429 hsa-miR-452-5p hsa-miR-4693-5p hsa-miR-4763-3p hsa-miR-497-5p hsa-miR-543 hsa-miR-574-3p hsa-miR-590-5p hsa-miR-6740-5p hsa-miR-6761-3p hsa-miR-9-5p
